Organism: Schizosaccharomyces pombe
Source: PomBase single-locus phenotype annotations

Genes whose perturbation gives this phenotype (12):
- atg7 (activating enzyme Atg7p): atg7-m1 (partial_amino_acid_deletion, Not assayed or wild type, microscopy) PMID:26696398
- bqt4 (integral nuclear inner membrane protein Bqt4): bqt4-3E-A (amino_acid_mutation, Not assayed or wild type, Enzyme assay data) PMID:30503780; bqt4-3E-B (amino_acid_mutation, Not assayed or wild type, Enzyme assay data) PMID:30503780
- dhp1 (5'-3' exoribonuclease Dhp1): rat1-s5 (unknown, Not assayed or wild type, microscopy) PMID:9572142
- mcp6 (horsetail movement protein Hrs1/Mcp6): mcp6delta (deletion, microscopy) PMID:15654021
- meu13 (TBPIP family protein): meu13delta (deletion, microscopy) PMID:11447128
- nup132 (nucleoporin, WD repeat Nup132): nup132delta (deletion, microscopy) PMID:26483559
- rap1 (telomere-binding protein Rap1): rap1-32E (amino_acid_mutation, Not assayed or wild type, microscopy) PMID:26058898; rap1-32A (amino_acid_mutation, Not assayed or wild type, microscopy) PMID:26058898
- rec12 (DNA topoisomerase type II (DSB-forming) Rec12/Spo11): rec12delta (deletion, microscopy) PMID:11447128
- rif1 (telomere length regulator Rif1): rif1delta (deletion, microscopy) PMID:11676925
- sad1 (protein Sad1): sad1.2 (amino_acid_mutation, Not assayed or wild type, microscopy) PMID:27889481
- ssm4 (dynactin microtubule-binding subunit, p150-Glued Ssm4): ssm4delta (deletion, microscopy) PMID:15509865
- swi6 (heterochromatin (HP1) family chromodomain protein Swi6): swi6delta (deletion, microscopy) PMID:15197176

Phenotype: normal meiotic telomere clustering
A meiosis phenotype in which meiotic telomere clustering is normal (i.e. indistinguishable from wild type). Meiotic telomere clustering is the dynamic reorganization of telomeres in early meiotic prophase, during which meiotic chromosome ends are gathered in a bouquet arrangement at the inner surface of the nuclear envelope proximal to the spindle pole body.
Identifier: FYPO:0004093
Synonyms: normal bouquet formation
Parent terms: is a localization phenotype during meiotic cell cycle; is a normal meiotic cell cycle process
